Organism: Homo sapiens
Source: CellMarker 2.0
Tissue: Lymph node
Condition: Lymphoma

Marker genes (6):
- GZMB (granzyme B): experiment (PMID 34244432)
- PRF1 (perforin 1): experiment (PMID 34244432)
- NR4A2 (nuclear receptor subfamily 4 group A member 2): experiment (PMID 34244432)
- GNLY (granulysin): experiment (PMID 34244432)
- NR4A1 (nuclear receptor subfamily 4 group A member 1): experiment (PMID 34244432)
- GZMA (granzyme A): experiment (PMID 34244432)

Cell type: Lymphocyte, Lymph node, Lymphoma
Cell Ontology: CL:0000542
Papers: Landscape of innate lymphoid cells in human head and neck cancer reveals divergent NK cell states in the tumor microenvironment. Proceedings of the National Academy of Sciences of the United States of America 2021 (PMID 34244432)
